GO term: protein complex involved in cell-matrix adhesion
Species: Macaca mulatta
Database: Gene Ontology annotations
Description: Any protein complex that is capable of carrying out some part of the process of cell-matrix adhesion.
Identifier: GO:0098637
Parent terms: is a protein complex involved in cell adhesion
Child terms with annotated genes: collagen type XVII trimer (2); tenascin complex (4); EMILIN complex (3); multimerin complex (1)
Aspect: cellular component
Evidence codes: IEA electronic annotation

Genes annotated directly (3):
- PLAU (plasminogen activator, urokinase): part of, IEA
- PLAUR (plasminogen activator, urokinase receptor): part of, IEA
- VTN (vitronectin): part of, IEA

Further genes annotated to more specific terms (10):
EMILIN2, TNC, COL17A1, MMRN1, EMILIN3, TNN, TNR, TNXB, F6PXT8, EMILIN1
